Organism: Danio rerio
Source: Gene Ontology annotations
Aspect: cellular component
Evidence codes: IBA biological aspect of ancestor; IDA direct assay; IEA electronic annotation; ISS sequence or structural similarity

Genes annotated directly (10):
- ddx4 (DEAD-box helicase 4): located in, IDA PMID:11691838; IDA PMID:18507824
- dnd1 (DND microRNA-mediated repression inhibitor 1): located in, IDA PMID:19013519
- exd1 (exonuclease 3'-5' domain containing 1): located in, ISS
- henmt1 (HEN methyltransferase 1): located in, IDA PMID:20859253
- nanos3 (nanos homolog 3): located in, IDA PMID:11691838
- piwil1 (piwi-like RNA-mediated gene silencing 1): is active in, IBA | located in, IDA PMID:17418787; IDA PMID:20859253; IEA
- piwil2 (piwi-like RNA-mediated gene silencing 2): is active in, IBA | located in, IDA PMID:17418787; ISS; IEA
- tdrd1 (tudor domain containing 1): is active in, IBA | located in, ISS
- tdrd6a (tudor domain containing 6a): is active in, IBA | located in, IDA PMID:30086300
- tdrd7a (tudor domain containing 7 a): is active in, IBA | located in, IDA PMID:18507824

Genes annotated directly: is active in, IBA (9):
ddx3xa ddx3xb helz mov10a mov10b.1 mov10b.2 snrpg tdrd15 tdrd7b

Further genes annotated to more specific terms (2):
- tdrd9 (tudor domain containing 9)
- tdrd5 (tudor domain containing 5)

GO term: P granule
A small cytoplasmic, non-membranous RNA/protein complex aggregate in the primordial germ cells of many higher eukaryotes.
Identifier: GO:0043186
Parent terms: is a cytoplasmic ribonucleoprotein granule; part of germ plasm
Child terms with annotated genes: pi-body (3); piP-body (1)
